Organism: Homo sapiens
Source: Harmonizome dataset Pathway Commons Protein-Protein Interactions
Set type: interacting protein
Association: protein-protein associations from low-throughput or high-throughput protein-protein interaction data
Measurement: association by data aggregation

Genes (2):
- CAMLG (calcium modulating ligand)
- LGR4 (leucine rich repeat containing G protein-coupled receptor 4)

Set: PKHD1
polycystic kidney and hepatic disease 1 (autosomal recessive). The protein encoded by this gene is predicted to have a single transmembrane (TM)-spanning domain and multiple copies of an immunoglobulin-like plexin-transcription-factor domain. Alternative splicing results in two transcript variants encoding different isoforms. Other alternatively spliced transcripts have been described, but the full length sequences have not been determined. Several of these transcripts are predicted to encode truncated products which lack the TM and may be secreted. Mutations in this gene cause autosomal recessive polycystic kidney disease, also known as polycystic kidney and hepatic disease-1. [provided by RefSeq, Jul 2008] (NCBI Entrez Gene Database, 5314)
Link: http://www.ncbi.nlm.nih.gov/gene/5314
